# ALG8-congenital disorder of glycosylation

Organism: Homo sapiens
Source: GenCC gene-disease validity submissions

Genes (1):
- ALG8 (ALG8 alpha-1,3-glucosyltransferase): moderate (autosomal recessive, Ambry Genetics); strong (autosomal recessive, Labcorp Genetics (formerly Invitae)) PMID:15235028 PMID:19862844; supportive (autosomal recessive, Orphanet) PMID:20301507; definitive (autosomal recessive, G2P); 1 more

Identifier: MONDO:0011969
